Organism: Schizosaccharomyces pombe
Source: Gene Ontology annotations
Aspect: molecular function
Evidence codes: IBA biological aspect of ancestor

Genes annotated directly (2):
- str1 (siderophore-Fe(3+) transporter Str1): enables, IBA
- str2 (siderophore-Fe(3+) transporter Str2): enables, IBA

GO term: siderophore-iron transmembrane transporter activity
Enables the transfer of a solute or solutes from one side of a membrane to the other according to the reaction: siderophore-iron(out) + H+(out) = siderophore-iron(in) + H+(in).
Identifier: GO:0015343
Synonyms: iron-siderophore transporter activity
Parent terms: is a iron chelate transmembrane transporter activity
